# hexosaminidase activity

Organism: Bos taurus
Source: Gene Ontology annotations
Aspect: molecular function
Evidence codes: IBA biological aspect of ancestor; IEA electronic annotation; ISS sequence or structural similarity

Catalysis of the cleavage of hexosamine or N-acetylhexosamine residues (e.g. N-acetylglucosamine) residues from gangliosides or other glycoside oligosaccharides.

Genes annotated directly (2):
- OGA (O-GlcNAcase): enables, IEA
- HEXD (hexosaminidase D): enables, IEA; ISS; IBA

Further genes annotated to more specific terms (16):
HYAL3, HEXA, NAGA, GM2A, CEMIP2, E1BBU8, HYAL2, LOC786974, NAGPA, HYAL1, HYAL4, LOC509761, SPAM1, CEMIP, HEXB, NAGLU

Identifier: GO:0015929
Parent terms: is a hydrolase activity, hydrolyzing O-glycosyl compounds
Child terms with annotated genes: N-acetylglucosamine-1-phosphodiester alpha-N-acetylglucosaminidase activity (1); hyalurononglucosaminidase activity (9); alpha-N-acetylglucosaminidase activity (1); beta-N-acetylhexosaminidase activity (5); alpha-N-acetylgalactosaminidase activity (1); endogalactosaminidase activity (2)
